Disease: salivary gland adenoid cystic carcinoma
Species: Drosophila melanogaster
Database: Alliance of Genome Resources disease annotations
Description: A salivary gland carcinoma that is characterized by a distinctive pattern in which abnormal nests or cords of epithelial cells surround and/or infiltrate ducts or glandular structures within the affected organ. These structures are typically filled with a mucous-like material or contain abnormal fibrous membranes.
Identifier: DOID:4866
Synonyms: adenoid cystic cancer
Parent terms: is a salivary gland carcinoma; is a adenoid cystic carcinoma
Evidence codes: IEA electronic annotation

Associated genes (1):
- Uch (Ubiquitin carboxy-terminal hydrolase): implicated via orthology, IEA based on UCHL1 (Hsa)
